TRIM25 (tripartite motif containing 25)
Homo sapiens, RegNetwork

Targets (5):
- TRIM25 (tripartite motif containing 25)
- UBE2L6 (ubiquitin conjugating enzyme E2 L6)
- RIGI (RNA sensor RIG-I)
- SFN (stratifin)
- TFG (trafficking from ER to golgi regulator)
